fatty acid synthase activity
Homo sapiens, miEAA, miRPathDB GO Molecular function mature

microRNAs (1):
- hsa-miR-4699-3p
